Organism: Homo sapiens
Source: Harmonizome dataset TISSUES Curated Tissue Protein Expression Evidence Scores
Set type: tissue
Association: protein-tissue associations by integrating evidence from manual literature curation
Measurement: association by literature curation

Genes (218):
DAD1, XPO7, CCT8, POU2F2, NPM1, RPL37, FARSA, ILF3, VAMP7, RACK1, DNAAF5, SOCS2, APOBEC3G, CCT4, TAOK3, YWHAZ, PABPN1, RPSA, H4C9, CCNT1, CD180, POLR2H, GAPT, YWHAQ, H4C1,
PKM, PLA2G7, GIMAP4, ADA, MLEC, HSPE1, FIS1, MTCH2, ZNF593, EPCAM, RAB14, HBEGF, CCT2, NEDD9, NUCLEOLIN, ACE2, VIM, ALYREF, ITGA6, HNRNPF, LRPPRC, CISD2, NTMT1, HCLS1, AIP,
NPM3, TCF3, ACTG1, KHSRP, NAA38, STIP1, H4C2, CALM2, GIMAP5, ACSL1, CYFIP1, IL1B, SP100, LDHB, EMC3, BCL10, GLRX3, ESYT1, VEZF1, LDHA, RBBP4, H4C12, SEPSECS, AKAP8L, SCP2,
ILDR1, CXCL2, PRPF40A, SLC25A4, TCF7, TOMM22, SLC25A11, CAPNS1, TMEM254, PHGDH, PSMD11, H4C16, FCRLB, XPO1, SLC7A1, NCF2, CD40, TPP2, AXIN1, PCSK7, H4C14, PCYOX1, PSMD5, IRAG2, HSD17B11,
SLC25A5, CANX, FASN, IL10RA, IPO4, IMMT, STOML2, H4C13, ATP5F1A, HSPD1, DNAJC19, H4C4, LRR1, CLEC2A, RAB11A, TPM3, MED18, RPL4, YWHAE, ANP32A, OAZ1, MAPRE1, WBP1L, IKZF3, U2AF1,
SNRPA, WASF2, SLC3A2, FCRLA, PDIA6, CXCL3, H4C6, SF3A3, RPS5, CSE1L, EEF1G, CALM3, SLC19A1, UST, H4C5, SP110, CORO7, PSME2, RAB11B, PPP3CC, XPO5, SERBP1, COA3, KPNB1, H4C3,
CFL1, H4C11, ALG9, XPOT, TNFRSF13C, GPI, SYNGR2, ATP5F1B, F2RL3, PA2G4, RELT, ATP6V1H, SNTB1, IPO9, TIMM50, SYCE2, ARL8B, ALPL, TRAF1, GCN1, SLC25A6, GBP5, HSD17B12, VDAC1, SFXN1,
SOCS3, WIPI2, SARNP, TRAF3, SLA, PAK4, POU2AF1, GCSAM, RAB1B, PAICS, CLIC1, CALM1, EHMT2, ACTB, FANCI, H4C8, POU2F1, AKR1B1, CD74, YARS1, SOCS1, EEF1D, RAB21, NFATC1, TOR3A,
H4C15, LAMTOR1, EEF1A1, PDCD11, VDAC2, ZNF701, CPEB4, NLRP12, RPS24, PHB1, GNB1, ENO1, ACTL8, MYL6, JAKMIP2, SRSF2, TMED9, ULBP1

Gene list: lymphoma cell
A tumor cell of lymphoid tissue. (BRENDA Tissue and Enzyme Source Ontology, BTO_0000785)
